# A2058

Organism: Homo sapiens
Source: Harmonizome dataset Klijn et al., Nat. Biotechnol., 2015 Cell Line Gene Expression Profiles
Set type: cell line
Association: gene-cell line associations by differential expression of gene across cell lines
Measurement: gene expression by RNA-seq

Human skin melanoma cell line, established from a 43 years adult caucasian male. (BRENDA Tissue and Enzyme Source Ontology, BTO_0002975)

High expression (570):
CNP RCC1L RAB5C LOC100507547 PPT2 RASIP1 SENP3 CDKN1C WDR46 TRIM62 C1QTNF3 DHX33 EIF5A SLC31A1 WDR81 BAIAP2L2 THBS2 MLX TSR1 PSME3 CREM MIR3656 PPT2-EGFL8 EXOSC4 TNFRSF19
SYNJ1 DNAJB6 MOCOS C1QBP SCO1 PRR7-AS1 ACP7 PFDN6 HSD11B1L GRAMD1B EFTUD2 BECN1 SLC25A44 RPS6KC1 SHMT1 ADAMTS4 PITPNA TFB2M DLEU1 PITPNA-AS1 SLC25A11 TRAPPC4 ZBTB9 CRK POLR2F
PHF23 TBC1D4 NNT-AS1 MOK ABCF1 CDK2AP1 CA14 RPA1 PRPF8 CHAMP1 IRS2 PCOTH TBC1D16 METTL13 CHST6 EGFL8 GALNT2 FTSJ3 CSTF2T BCAS3 UBAP1L URM1 INPP5K TOMM7 THEM4
NHSL1-AS1 MRM3 KRT10 COG8 SLC26A4 TWNK RAP2A MRM2 TOP3A SLC67A1-AS XYLB PDF NNT TIMM22 TOR1AIP1 SENP3-EIF4A1 SHROOM2 BTD AGPAT1 MIEF1 TUBG1 SLC35B4 RABEP1 POLR3G CACYBP
OVCA2 INPP5F ERO1B NT5C3B FEN1 MIR658 BOLA2B C1QTNF9B FKBPL HSPA8 MCAM POM121 EIF4A3 LYPD1 TMX4 KHDRBS3 TOR1AIP2 GLMP POMP DPM3 GPANK1 BFAR TMEM67 BIN3 ETV3
VPS53 MED31 SRR TRPV2 PSMC3IP SACS ABCG5 PDAP1 ELAC2 RPS10-NUDT3 CSPG4 SLC39A6 MPZ UBB ATOX1 NUDT3 DAXX COA6 SHTN1 SEPTIN9 EIF4A1 PDE4B ANKRD28 LUZP6 MTPN
ECHDC1 IMPA1 ETV3L LOC728024 PBK ZNF333 CTDNEP1 MOSMO SLC16A6 NKIRAS2 SLC5A4 CCDC43 IRF2BP1 SMIM13 USP53 DBNL GPAA1 PLEKHA5 FASTKD5 CAPN3 RRP12 GPR180 SPRYD4 GNL1 NDUFS2
VAT1 GPR39 PHF10 GPS2 ZCCHC17 COX10 LDLRAD4 LLPH LOC100287944 HSPH1 ZNF689 INTS1 UCHL5 CBX8 ITPKB MRPS18B MYBBP1A CYP2U1 RNASEK FASTKD4 NKIRAS1 M6PR ARHGAP5-AS1 UBE2V2 CDK2
PTRH2 UBE2M SLC24A5 NDUFA11 CABLES1 PREP HEY1 TGDS UBAP2L PAK1IP1 LRRC17 PAG1 SSR2 PSMB4 GASK1B EMC6 TMCO1 SMCR8 FGFRL1 NAGLU MRPS28 SAFB2 PLOD1 PMEL SUPT4H1
HEXIM1 FAM167B SIRT6 SLC26A2 PPM1G CLN5 RBMXL1 RCAN1 DNAJC7 CLUH SCAMP3 CNTD1 ST3GAL4 LINC00673 FUS SLC22A23 OSBPL10 SLC7A2 TIMM50 TTYH1 BST1 GPATCH4 SKA3 NES RELL1
SPARC SLC35B2 CNTF SLC25A13 P3H4 YWHAE HFE KAT2B PEPD PRKAR1A METTL2B SLC25A15 DDX56 CCT6A NPAS1 HTR2B ZNF622 TECPR2 OTULINL CTNNB1 CKMT2-AS1 PHLDA2 KCTD20 GTF2H2C TPMT
SCARB2 RNASEK-C17orf49 FNTB NUP210L DPH1 CDC16 LRWD1 RUNDC1 RAB34 SHPK MLANA NMT1 FAM184B PDCL3 ZZEF1 SNORD55 UQCC5 CEMIP2 MIMS1 WRNIP1 PON2 MRPL10 GAR1 MIR1307 DPM2
SLC25A32 AMOT RRP15 PMP22 COA3 P2RX5 POLR3K DCAF13 TMEM121 EIF4H SNX10 STRADB DCPS RAB38 FAXC SSR1 DLD TPTE2P5 MITF SASH1 GTF2IRD2P1 RPAIN RAB13 FARP2 SEC23IP
RPUSD3 FES LDLRAD3 TGFBRAP1 SHC4 FBXO7 PITPNB MPDU1 EID1 SNHG16 PSMC5 PRKAG1 SPRYD7 NOL6 MRPS7 RPS10 TIMM10B PLOD3 HARS1 CSGALNACT1 LRRC59 TRMT10C DLST MRPL27 TBC1D7
NHSL1 IGSF3 HHEX ATAD1 EMILIN1 JAGN1 NAGPA-AS1 ARNT2 TSNAX-DISC1 EIF3B RNF167 NIM1K ANKFY1 RHPN1-AS1 RASSF8 TEKT4P2 POLR1B GMNN PRKD3 CLASP1 SGK3 RFC2 HPS5 PLEKHA4 MRPL57
DNAAF5 TPM3 PRPF4 MARVELD1 DHX8 TMTC2 AEBP1 ETF1 MFSD12 WIPI1 DERL2 G3BP1 WDR25 ZNF697 LOC100506562 ATP6V1B2 SMYD4 SLC44A1 MTUS1 MIR632 KANSL1-AS1 MYO1C C8orf44-SGK3 SPHK1 BZW2
ANKS1A AKAP8 SMG8 E2F3 ZC3H13 RGS5 CENPB ARPC1B PHB1 RSAD1 PIGH FARSA NEDD9 DTNBP1 PMPCA TUBB RNF125 TOMM20 UBE2MP1 AMMECR1L FANCE NUP93 SEMA6B S100A1 AGPS
SNHG9 RNF144A MESP1 ISG20L2 SDC3 C5orf22 NR4A3 MIR639 PAFAH1B1 STX6 RPL27 MCAT PDE8B CDC27 MED11 CHURC1-FNTB ICMT HACD1 WDR3 ELOA ARHGEF11 LOC728715 RER1 ACP5 UQCC4
TMEM229B MED1 PACSIN2 MIPEPP3 PGM1 SLC39A1 PFDN2 PFN1 VPS25 CSRP1 SNORD75 FMN1 SPRED1 PRR7 ARPC4 PEX6 MTRF1L GDF11 MRPL45P2 CTSC RIPK1 BCAP29 SH3PXD2B PTP4A1 TIMM10
QDPR EGLN1 HSP90AA1 SF3B4 TIMM17A TFPT CNST H2AZ1 MIPEP MX2 PDE8A PEG10 BAMBI ADGRG6 PICK1 SLC7A5 BAK1 DPH6-DT TAF5L TYRO3 MTX1 IARS2 PLB1 SRRD TTLL4
TSNAX TUBB4A PSEN2 UTP3 LOC390806 DARS2 AIF1L TTYH2 DHX16 RIOK1 P3H3 GPNMB SNU13 PELP1 MAML3 MIR621 G6PC3 LARS2 EPHA4 C6orf47 LOC100506136 COL9A3 LDHC TSPOAP1-AS1 GPR161
SMAD9 UBE2S TUFM NIBAN1 TACR2 DCAF4L1 MYLK3 NPHP3-AS1 URB2 LOXL3 ABT1 GEMIN4 SRPRA NGFR LETM1 MCC PHETA2 NME1 TPGS1 AP2S1 METAP2 SLC19A1 ADO PHACTR1 NAT14
PCOLCE-AS1 PDCD11 TXNDC17 HNRNPM FARP1 VARS1 IMP4 MAP3K11 HSPA4 NEDD4L INCENP TMEM101 DYNLT3 FXR2 RAMAC YKT6 SLC39A11 EIF4EBP1 TAMALIN ZCCHC24

Low expression (614):
LOC729737, LINC00663, HDAC6, SLC23A1, ZNF564, CSNK1D, ZNF561, CCDC62, ZNF321P, EIF4E3, XAB2, MKNK2, PDZK1, NPIPA3, AP2B1, ASPSCR1, NKAPP1, ZNF442, NEK9, MT1F, ARL13A, PDE6G, MLH3, FER1L5, SLC26A5,
PROB1, ZNF91, ZNF44, TARS3, PCDHB14, FAM219B, SSC4D, FZR1, AMY2B, CD79A, ZNF571, DDX17, TRIM69, ELMOD3, SLC23A3, MPZL3, P4HTM, CCDC57, MYH7B, LRIG2, PITX1, GPX4, ZNF816-ZNF321P, DUS1L, EOLA1-DT,
ZFP90, CATSPER2, BRWD3, ZNF713, ZNF20, ZNF699, ZC2HC1C, ZNF823, TCF3, ZNF799, ANAPC11, USP43, MYO1G, PLD3, ZNF136, ACP4, PREPL, GSDMB, DCXR, PRKX, GPR179, CHD2, PHKA2, ZNF763, SPATA7,
ARMH1, UBXN4, PPIP5K1, ZNF816, RSBN1L, POLL, PCDHB10, MGC15705, LOC100131564, CDH26, ZNF317, SMCO4, AGAP5, SLC29A3, OGFOD3, MAGI1, TEPSIN, PFKFB1, H2BC8, HEXD, ZNF578, INSR, SLC22A20P, ZNF121, ZNF177,
ZNF562, ZNF888, SGK2, ZER1, TTC3P1, ZNF600, SS18L1, GNAS, PRPH, CATSPER2P1, NCOA3, SAP30L-AS1, CYBC1, ZNF625-ZNF20, ACTL10, ZNF488, MNMIP1, FTX, ZNF846, FOXK2, MYO15B, IZUMO4, SLC3A1, ZNF266, ZNF709,
VN1R1, OFD1, FN3KRP, DNAH3, FGGY, ZNF468, ZNF700, PMS2P9, STON2, NAAA, CRSP8P, ZNF627, IFT52, RNF141, ZNF675, TMEM205, GATA3, EOLA2-DT, ZCWPW1, ZNF443, RFNG, TMEM41B, IL23A, CBFA2T2, BBS1,
ZNF28, SH2D3C, MIDN, PBLD, ZCCHC8, APTR, NKX3-1, SNX15, R3HDM2, LOC100507487, MFNG, RSRP1, EPS15L1, RBL2, LINC01347, BSDC1, NADSYN1, STYXL1, MEAF6, CCT6B, WDR45B, GOLGB1, TMEM8B, TLE5, RASA1,
SGMS1, TMEM39A, PTK2B, LGALS4, TAOK1, RRAGB, ASNS, ZNF75D, ZGLP1, TRIM59, ADAMTS13, ZNF449, MAN1A1, STEEP1, SLIT1, CACNA1C, ZNF571-AS1, SPAG4, ZNF160, CCDC7, TIA1, ANKRD36, ZNF669, LOC100132287, CEP131,
PLEKHM1P1, LOC100506114, ACSBG2, TTLL13, AHSA2P, PCDHB9, ATF7IP, OCIAD2, BTBD2, SIRT7, CREBZF, OGT, LOC100129216, DUOX1, DLG1, EVI5L, LPAR2, LIMD1, SH2D4A, HERC2P9, SLC38A5, GARNL3, ZNF587, ZNF611, RUNDC3B,
ZNF431, KEAP1, ZNF440, ZNF320, IFI27, JAKMIP3, ANKRD36C, LIMD1-AS1, ZNF646, FBXL12, ZNF101, C4orf36, PYCR1, CSNK1G2, KLC4, B3GNT9, SAXO4, CPPED1, EIF4A2, HTATSF1, ANKHD1, FER1L4, GRIPAP1, ASPRV1, VHL,
ZNF558, IFT80, ZNF397, ZNF10, LOC440434, SYNE4, EPCIP-AS1, ZFP62, DNPEP, C19orf38, SH3GLB2, WDR44, STAT2, NPIPA2, ANKHD1-EIF4EBP3, CAMKK2, FAM193B, ITCH, PHF6, BRD8, ELAPOR2, SQLE, EIF2AK3, CEP126, ZSWIM1,
TRIM22, ZNF808, SLC4A9, STAT4, NR2C1, CCNL1, CENATAC, ECHDC2, SMARCC2, TCP11L2, HSF2BP, KRABD5, LOC100132731, DICER1-AS1, WBP1, LINC00630, CLK1, TAF1, LOC100508782, IPO5P1, ZNF117, ABCA7, ZNF681, SLC16A14, RABL2A,
TMCC3, CCDC159, RSF1, PKP2, QTGAL, ARHGAP27P1, SPPL2B, SCAI, CALCOCO1, GALNT10, MIR1244-2, PHYKPL, PUS7L, HCG27, BCLAF3, PBX1, KLHDC2, RNF103, ZNF182, RESF1, CNKSR1, RAD50, OSBPL2, POR, RAB6A,
ZNF573, ZFP64, UBE2E2, ZNF844, PDXDC2P, ATF3, TYK2, ANKRD24, TBC1D32, WNT9A, ZNF518A, ZNF85, PHC3, PPP1R12C, DENND2C, POLR1HASP, FAM227A, GRIN3B, PRKD2, ODAD1, UBC, FAM86HP, TAF4, ZNF585A, ZDHHC13,
GALM, ANK1, MPP7, PCDHB13, NKD1, HECTD4, ZNF433, LINC00342, C19orf25, CCDC186, YPEL5, TSPAN12, CHD5, SCAF11, CEP83, OGA, CLSTN3, CEBPG, DUSP11, NCF2, ZNF354B, EGFR, LOC100505870, TBX10, LENG8,
NIPSNAP3B, RPS15AP10, RBM41, CEP44, GCC2, ANKRD65, ADGRG2, TAF1L, SLC2A8, TMEM259, ZNF674, WSB1, ZNF845, ATP8A1, LRRC70, TRAPPC5, PINK1, LINC01061, R3HDM4, SESN2, IDS, ISOC2, SAP30L, CRY2, FAM86FP,
MYO1H, LOC100293044, VRK3, TUBA4A, PRPF39, ZNF766, DLG3, STX5, MAP3K21, ZNF525, PNMA2, HMGB3, EPHB2, TMEM74B, TTLL3, ZNF253, XIAP, ZNF217, PPP1R21, ZNF592, PATL2, ZNF445, ZNF559, ZHX2, ASMTL-AS1,
SNORD89, ZNF23, TGM1, OSCAR, ALDH2, MAPK15, LOC692247, CRACR2B, OPLAH, ALG1L2, ZNF417, ZNF248, INO80D, ZBTB21, RIPOR3, NPLOC4, KLHL12, SNAI3, DRP2, GATD1, NIPSNAP3A, MEGF6, FLJ38717, MAPK8IP3, LINC01000,
ZNF441, TEP1, TXNDC16, SAMD12, LOC100128416, FAAP100, ZNF585B, CCER2, DSN1, ZNF776, LOC399491, ZNF876P, NUMB, OS9, DTX2P1-UPK3BP1-PMS2P11, PYGM, STX16, ZNF559-ZNF177, RNF169, ZNF430, SPC24, PARP11, NT5C1B, MAN2C1, CCDC125,
ZNF500, CTAGE7P, MOB3A, CEP250, ANO9, MYBPC2, RNF44, STK35, TRAPPC6A, MTMR3, IRF3, PAX6, ERV3-1, ZNF83, ANKZF1, SOS1, ZNF708, ZNF836, RAB22A, SCNN1D, C15orf62, P4HB, FOXH1, DTX2, ULK1,
SMIM14, MST1P2, MEST, LINC00471, ACTMAP, DDB2, ZNF561-AS1, TMEM120A, TBC1D3, MITD1, ZNF607, SPATA25, ZNF761, RAD52, LOC100507291, NUMA1, PLEKHA6, TSTD1, FAM110A, HNRNPA1P10, AKAP3, SNORD18A, GUCA1B, TSPAN15, ZNF14,
TP53I11, LOC100507656, CPE, CBY1, TBCD, MIA2, CHKB-CPT1B, DMTF1, MST1R, FTCD, KDM6A, RALGPS1, NARF, SPACA9, TNFRSF10D, NUDT7, ZNF777, CETN2, PHAF1, STK11, MT-TL2, ITPKC, CCDC150, SMG1, LRRC61,
MAMDC4, MT-TH, SMARCAL1, HMGCL, PCP2, ZNF69, CCDC191, PIN1, SH3BGR, ZNF181, DNAAF10, AFTPH, RAB40B, PKD1P1, POLG, ACCS, MUC20, NTN1, MMD, CABYR, ARID3C, MAPK8, ETV7, LOC100133331, MIR186,
UROS, PARP6, LMNTD2, MT-TS2, ZBTB46, TRPS1, SOCS7, ARMC8, IFT27, CASZ1, GRID2IP, MSMO1, ACKR2, LOC100133315, LOC100505951, KHNYN, PAIP2B, LOC100507053, ZCRB1, DIP2A, LSM14B, NMU, JAK1, UCKL1, SMG1P7,
MT-TG, NCOA6, TMOD4, KCTD18, ATP8B5P, LRTM3, SDHAP2, ECT2L, PIP5KL1, CHD6, OAZ1, RABAC1, SLC12A6, DRC2
